Organism: Gallus gallus
Source: Gene Ontology annotations
Aspect: biological process
Evidence codes: IEA electronic annotation

Genes annotated directly (1):
- CYFIP1 (cytoplasmic FMR1 interacting protein 1): involved in, IEA

GO term: regulation of translation at postsynapse, modulating synaptic transmission
Any process that modulates synaptic transmission by regulating translation occurring at the postsynapse.
Identifier: GO:0099578
Parent terms: is a postsynaptic modulation of chemical synaptic transmission; is a regulation of translation at synapse, modulating synaptic transmission; is a regulation of translation at postsynapse
